cellular hypotonic salinity response
Canis lupus familiaris, Gene Ontology annotations

Any process that results in a change in state or activity of a cell (in terms of movement, secretion, enzyme production, gene expression, etc.) as a result of detection of, or exposure to, a decrease in the concentration of salt (particularly but not exclusively sodium and chloride ions) in the environment.

Identifier: GO:0071477
Synonyms: cellular response to hypotonic salt stress
Parent terms: is a hypotonic salinity response; is a cellular response to salt stress; is a cellular hypotonic response
Aspect: biological process
Evidence codes: IEA electronic annotation

Genes annotated directly (1):
- TRPV4 (transient receptor potential cation channel subfamily V member 4): involved in, IEA
